neuron projection development (GO:0031175)
Caenorhabditis elegans, WormEnrichr library GO Biological Process 2018

Set type: genes annotated to a Gene Ontology biological process

Genes (21):
mig-15 nab-1 gex-3 sax-2 nmgp-1 mig-2 unc-115 cmk-1 unc-40 lin-23 ptl-1 ced-10 manf-1 unc-6 rac-2 sax-1 ceh-12 tax-4 tax-2 madd-2 strd-1
